Organism: Mus musculus
Source: MSigDB 2026.2.Mm, GO biological process

Members (79):
Acvr1 Aldh1a2 Ankrd11 Arb2a Bmp4 Bmp7 Bmpr1a Cdc42 Cdh2 Cfl1 Cited2 Coro1c Cyp26a1 Cyp26c1 Dicer1 Edn1 Edn3 Ednra Ednrb Efnb1 Erbb4 Fgf15 Fgf2 Fn1 Folr1
Foxc1 Foxc2 Gbx2 Gdnf Gfap Hand2 Hes1 Hif1a Htr2b Isl1 Jag1 Kbtbd8 Kitl Klhl12 Lama5 Mapk1 Mapk3 Mir452 Msi2 Nolc1 Nrp1 Nrp2 Nrtn Ovol2 Pax3
Pax6 Pdcd6 Pef1 Phactr4 Phox2b Pitx2 Ptprc Radil Rdh10 Ret Sema3a Sema3c Sema3d Sema3f Setd2 Shh Smo Snai2 Sox10 Sox8 Sox9 Tapt1 Tbx1 Tcof1 Tfap2a
Twist1 Wnt7a Wnt7b Zeb2

Gene list: GOBP_STEM_CELL_DEVELOPMENT
stem cell development
Exact source: GO:0048864
